GO term: cell-matrix adhesion involved in ameboidal cell migration
Species: Homo sapiens
Database: Gene Ontology annotations
Description: The binding of a cell to the extracellular matrix that contributes to the directed movement of an ameboid cell.
Identifier: GO:0003366
Parent terms: is a cell-matrix adhesion; part of ameboidal-type cell migration
Aspect: biological process
Evidence codes: IMP mutant phenotype

Genes annotated directly (2):
- ITGA4 (integrin subunit alpha 4): involved in, IMP PMID:23986478
- ITGB7 (integrin subunit beta 7): involved in, IMP PMID:23986478
